response to metal ion
Pseudomonas aeruginosa PAO1, Gene Ontology annotations

Any process that results in a change in state or activity of a cell or an organism (in terms of movement, secretion, enzyme production, gene expression, etc.) as a result of a metal ion stimulus.

Identifier: GO:0010038
Synonyms: response to metal
Parent terms: is a response to chemical
Child terms with annotated genes: response to iron ion (17); response to zinc ion (5); response to lead ion (1); response to potassium ion (1); response to cadmium ion (3); response to copper ion (1); response to mercury ion (1); response to calcium ion (6); cellular response to metal ion (19); stress response to metal ion (2)
Aspect: biological process
Evidence codes: IEA electronic annotation

Genes annotated directly (1):
- tpm (thiopurine S-methyltransferase): involved in, IEA

Further genes annotated to more specific terms (31):
arnT cyoE2 exsD fepC np20 nuoA2 PA0279 PA0320 PA0327 PA0929 PA1711 PA2024 PA2657 PA3410 PA4107 PA4156 PA4471 PA4513 PA4515 PA4634 PA4818 PA5178 PA5498 phuR pigA
pmpR ptrA pvdS sss znuB znuC
